dentate gyrus development
Homo sapiens, miEAA, miRPathDB GO Biological process mature

microRNAs (19):
hsa-miR-492, hsa-miR-203a-5p, hsa-miR-155-3p, hsa-miR-29c-3p, hsa-miR-21-5p, hsa-miR-494-3p, hsa-miR-6782-3p, hsa-miR-301a-5p, hsa-miR-200a-3p, hsa-miR-29b-3p, hsa-miR-205-5p, hsa-miR-22-3p, hsa-miR-29a-3p, hsa-miR-34b-5p, hsa-miR-34a-3p, hsa-miR-185-5p, hsa-miR-191-5p, hsa-miR-4761-3p, hsa-miR-214-3p
